Disease: Hereditary Motor Neuronopathy
Species: Homo sapiens
Database: DisGeNET, all sources
UMLS: C3661519
Class: Disease or Syndrome

Score 0.3 or more (3):
- SMN1 (survival of motor neuron 1, telomeric)
- SMN2 (survival of motor neuron 2, centromeric)
- TRPV4 (transient receptor potential cation channel subfamily V member 4)

Score below 0.1, mostly text-mined (9):
- HSPB1 (heat shock protein family B (small) member 1)
- HSPB8 (heat shock protein family B (small) member 8)
- GJB1 (gap junction protein beta 1)
- HSPB2 (heat shock protein family B (small) member 2)
- HSPB3 (heat shock protein family B (small) member 3)
- SETX (senataxin)
- BSCL2 (BSCL2 lipid droplet biogenesis associated, seipin)
- REEP1 (receptor accessory protein 1)
- FBXO38 (F-box protein 38)
